# 3-methylcrotonyl-CoA carboxylase 2 deficiency

Organism: Drosophila melanogaster
Source: Alliance of Genome Resources disease annotations
Evidence codes: IEA electronic annotation

A 3-Methylcrotonyl-CoA carboxylase deficiency that has material basis in homozygous or compound heterozygous mutation in the gene encoding the beta subunit of 3-methylcrotonyl-CoA carboxylase on chromosome 5q13.

Associated genes (1):
- Mccc2 (Methylcrotonoyl-CoA carboxylase 2): implicated, CEA (TI{CRIMIC.TG4.2}Mccc2<CR00361-TG4.2>) PMID:38416643 | implicated via orthology, IEA based on MCCC2 (Hsa)

Identifier: DOID:0080580
Synonyms: 3 alpha methylcrotonyl-coa carboxylase 2 deficiency; 3 alpha methylcrotonylglycinuria 2; 3-methylcrotonylglycinuria II; MCC2D; MCC2 deficiency; MCCC2-RELATED DISORDER
Parent terms: is a 3-methylcrotonyl-CoA carboxylase deficiency
